Organism: Homo sapiens
Source: Harmonizome dataset GO Biological Process Annotations 2015
Set type: biological process

Genes (39):
SOX18, DVL2, THBS1, RYR1, HEY2, EYA1, TBX3, DHRS3, ISL1, SOX17, HES1, TBX1, NPY2R, SEMA3C, FZD1, FOXH1, MEF2C, FZD2, NPY5R, RBPJ, TFAP2A, GJA5, JUN, HIF1A, NIPBL,
ATF2, ZFPM1, PLXND1, VEGFA, NPY1R, WNT11, SOX11, SFRP2, NEDD4, HEYL, CITED2, TBX2, SIX1, SEC24B

Gene list: outflow tract morphogenesis
The process in which the anatomical structures of the outflow tract are generated and organized. The outflow tract is the portion of the heart through which blood flows into the arteries. (Gene Ontology, GO_0003151)
Link: http://amigo.geneontology.org/amigo/term/GO:0003151
